Organism: Mus musculus
Source: Gene Ontology annotations
Aspect: biological process
Evidence codes: IDA direct assay; IEA electronic annotation; IMP mutant phenotype; ISO sequence orthology; ISS sequence or structural similarity

Genes annotated directly (12):
- Zfp36l1 (zinc finger protein 36, C3H type-like 1): involved in, IMP PMID:27102483
- Ptpn6 (protein tyrosine phosphatase, non-receptor type 6): acts upstream of or within, IMP (regulates B cell differentiation) PMID:9254656
- Il4i1 (interleukin 4 induced 1): involved in, IMP PMID:29288206
- Ikzf3 (IKAROS family zinc finger 3): involved in, IMP PMID:9806640
- Mir150 (microRNA 150): acts upstream of or within, IMP PMID:17927961
- Slamf8 (SLAM family member 8): involved in, IDA PMID:11313408
- Card11 (caspase recruitment domain family, member 11): acts upstream of or within, IMP PMID:12867038
- Cyld (CYLD lysine 63 deubiquitinase): acts upstream of or within, IMP PMID:16501569
- Tlr9 (toll-like receptor 9): involved in, ISS; IEA; ISO
- Nfam1 (Nfat activating molecule with ITAM motif 1): acts upstream of or within, IDA (regulates B cell differentiation) PMID:15143214 | involved in, IEA
- Zfp36l2 (zinc finger protein 36, C3H type-like 2): involved in, IMP PMID:27102483
- Cd24a (CD24a antigen): acts upstream of or within, IMP (regulates B cell differentiation) PMID:7795661; IMP (regulates B cell differentiation) PMID:9028339

Shown not to apply (1):
- Ankle1 (ankyrin repeat and LEM domain containing 1): involved in, IMP PMID:27010503

Further genes annotated to more specific terms (26):
Il2rg Lilrb4a Il2 Prdm1 Spi1 Pnp Il7 Id2 Il21 Syk Hmgb3 Bad Inpp5d Nckap1l Mmp14 Stat5a Cd27 Sfrp1 Atp11c Ddrgk1 Flt3 Il10 Xbp1 Stat5b Ppp2r3c
Pcid2

GO term: regulation of B cell differentiation
Any process that modulates the frequency, rate or extent of B cell differentiation.
Identifier: GO:0045577
Synonyms: regulation of B lymphocyte differentiation; regulation of B-cell differentiation; regulation of B-lymphocyte differentiation
Parent terms: is a regulation of lymphocyte differentiation; is a regulation of B cell activation
Regulates: regulates B cell differentiation
Child terms with annotated genes: negative regulation of B cell differentiation (5); positive regulation of B cell differentiation (21); regulation of plasma cell differentiation (5)
